Organism: Drosophila melanogaster
Source: FlyEnrichr library GO Biological Process GeneRIF
Set type: genes linked to the term through PubMed papers that mention both

Genes (16):
- 192347
- Aplip1 (APPL-interacting protein 1)
- atl (atlastin)
- cpx (complexin)
- ctp (cut up)
- Dap160 (Dynamin associated protein 160)
- Fife (fife)
- foxo (forkhead box, sub-group O)
- htt (huntingtin)
- MCU (Mitochondrial calcium uniporter)
- Rab4 (Rab4)
- Rbp (RIM-binding protein)
- Syb (Synaptobrevin)
- Thor (thor)
- unc-104 (uncoordinated-104)
- wnd (wallenda)

Gene set: synaptic vesicle transport (GO:0048489)
